# Cysticercosis

Organism: Homo sapiens
Source: Enrichr library Rare Diseases AutoRIF ARCHS4 Predictions
Set type: genes associated with a disease
Resource: https://amp.pharm.mssm.edu/geneshot/

Genes (200):
PARP10, ACSL1, CTSB, SPI1, IRF5, TNF, PLEKHO1, TLR2, AMPD3, MAPKAPK2, CCR5, CTSH, IFIH1, PRKCD, IL15RA, C1QA, TNIP1, CD4, CD68, NFKB2, CH507-9B2.1, ARAP1, UNC93B1, SOCS1, ADORA2A,
TSPAN33, CXCL16, N4BP1, TICAM1, RSAD2, SIRPA, CCL3L3, RELB, GPR84, NFKBIE, CTSZ, ADGRE2, HCK, FOLR2, PARP12, LAP3, SLC43A2, CCR1, CREG1, CSF1R, TMEM127, SPHK1, IL1RN, LILRB4, NOD2,
CD40, STAT5A, PSAP, FFAR3, LYN, OSCAR, DRAM1, COXFA4L3, TAP1, SBNO2, APOL3, TOM1, SPSB1, BCL2A1, PLEKHO2, PILRA, ABCD1, GBP1, EHD1, RNF19B, CD14, PTPN1, NEURL3, PLAUR, GPR132,
NFKB1, LAMP1, CCL3, MSC, PFKFB3, LCP2, ICAM1, GRN, IL27, BCL3, RIPK1, TNFRSF14, CEBPB, SLAMF1, FTL, RAB7B, ATF5, MAN2B1, RHOG, SAMSN1, LGALS9, OGFR, ZC3H12A, GK, NCF2,
FLVCR2, AQP9, HELZ2, C2, TNFRSF1B, STX11, EPOP, HLA-A, MOB3C, MX2, LILRB5, GRAMD1A, MMP19, IFI30, C5AR1, IRF7, STK40, TNIP3, TNFAIP2, IL10RA, IRAK2, SLC15A3, IER3, NIPAL4, GBP2,
CD163, VAV1, CTSS, CASP5, MYO9B, C3AR1, IFNGR2, MMP9, NPL, XXBAC-BPG116M5.17, CXCL3, APOL2, SUSD6, KMO, THEMIS2, SLC2A6, LACTB, CCRL2, CMPK2, TLR8, SLAMF7, SHFL, NINJ1, SOD2, LAPTM5,
IFIT3, OASL, STAB1, SQOR, LITAF, IFI35, TYMP, ISG20, SOCS3, FCER1G, LILRA3, LILRB3, PIM3, ELL, RAPGEF1, SERPINB2, LILRB1, OAS2, CYTH4, TRAF1, TNFAIP8, CYP27A1, SRC, ITGAX, CYTH1,
PTGS2, DHX58, SIGLEC1, ACOD1, LGMN, SIGLEC9, PIK3AP1, INSIG1, CD274, CHMP4B, IL10, TRIM25, C1QC, IL1B, TMBIM1, TCIRG1, EMILIN2, MGAT1, ADPRH, TYROBP, LILRB2, ZNFX1, MAP2K3, PIK3R5, FCGRT
